Disease: pseudohypoparathyroidism type 1C
Species: Homo sapiens
Database: Alliance of Genome Resources disease annotations
Description: A pseudohypoparathyroidism that has material basis in a heterozygous mutation on the maternal allele of the GNAS gene on chromosome 20q13.
Identifier: DOID:0051013
Synonyms: PHP1C; PHP IC; Pseudohypoparathyroidism Type IC
Parent terms: is a pseudohypoparathyroidism
Evidence codes: IAGP association of genotype and phenotype

Associated genes (1):
- GNAS (GNAS complex locus): implicated, IAGP
